Gene list: PMC4182888-12864 2014 6490 MOESM16 ESM.xlsx-up-mRNA-Unnamed 2
Species: Homo sapiens
Database: Enrichr library Rummagene signatures
Study: PMC4182888
Set type: gene sets mined from supplementary tables of open-access papers
Resource: https://rummagene.com/

Labelled up (391):
MAFG, PLCB1, VRK2, WBP1L, CXCL13, PCOLCE2, SLC25A13, SH3RF1, RBBP5, PLEKHO2, PDE6D, TNFRSF10D, PEX11A, MYO5A, FAM156B, MYH11, HSDL2, CBX5, NBR1, GPR108, APC, ATP6V1A, BSG, PTPRJ, WDFY3,
RTN4, UBXN2B, TFPI, PGPEP1, UNC119B, SYNE1, F11R, ITGAV, MOB3B, TFE3, SLC38A10, LETM2, ERO1A, AP2A1, GRIK2, PTTG1IP, GBE1, KCNG4, ASGR1, RTF2, PHTF1, SIX3, REV3L, ABCA1, RAB28,
DAP, DOCK4, NUSAP1, CFAP251, PDE6H, AZI2, IFNAR2, ATP8B4, PAPOLA, ARHGAP18, SGK3, PRSS37, ZNF561, SIPA1L2, CHD2, KCNE5, DAG1, LAPTM4A, STARD4, VPS37C, HIPK2, PPP1R13L, SNX21, CD109, BTNL2,
CYBRD1, MYO1E, BACH1, IRAK3, PTPRD, CIAO2A, FRMD3, STBD1, PTGFRN, KLRG2, ACVR1, NRM, TMEM45A, CAMSAP2, EHBP1, RPS6KA1, RER1, MANBAL, CALML4, NRBF2, DUSP18, FLVCR2, KLHL8, FCER1G, STYXL1,
HIP1, ARL11, SOWAHC, NID1, CDK2, HNMT, CAV1, TANC2, SEMA6B, FANCL, SDCCAG8, ATRN, MNT, MEF2A, LCOR, FAM114A1, HSBP1, CHRNA4, KLB, IQSEC2, MET, MPC2, UBE3D, DRAM1, AP3S2,
IL13RA1, APLP2, GALNT7, PPP1R3G, OSBPL11, MEGF9, NF1, LHFPL6, MED20, PAK1, ST6GALNAC2, CTSH, TMEM144, SLC60A2, SEMA4B, STX2, ZNF562, FAM174A, ETV3, EMP2, FBLN1, DNAL1, NR6A1, SPIRE1, OLR1,
LRRC27, CPD, EMP1, CLEC4D, P4HA2, HADHB, DISC1, CDC50A, SPSB1, RAB3D, ATP6V0C, PIK3R2, TTYH3, SYN1, SYT14, FADS1, GSTM3, ZBTB47, LATS2, HBEGF, SAMD4B, ZNF521, SKAP2, TFPI2, HIC2,
TMBIM6, TICAM1, B3GNT5, SERPINB1, CHRNA7, PHETA1, PAPLN, LAMP2, HLX, CANT1, LCORL, SNX27, KHSRP, CHST15, ARPC5, F3, PROC, CHRFAM7A, TET2, SNX30, GNS, LAMP3, EYA3, RDH5, PAQR5,
TRIM36, C8orf44-SGK3, SPINT1, TTLL12, STK3, SYT2, RAP1GAP2, CIRBP, NMNAT1, CLIC4, TNFRSF10C, PEDS1-UBE2V1, SEMA4A, ADGRA2, S100Z, DENND11, ATP6V1B2, RBM47, TMEM167A, TBC1D10B, NPC2, CREG1, DOCK7, CALCRL, TWSG1,
DMXL2, PCGF3, TSPAN3, FCHO2, ADAMDEC1, BMF, TENT5A, PCNX4, CYP7B1, ZMAT5, KREMEN1, FGD6, ATP2C2, ADGRV1, TNFRSF10B, FADS2, ING5, TNFRSF10A, RAP2B, PDIA3, KCTD11, CLMN, ADAM8, MYO5C, PNKD,
FAM234B, MITF, RNASE4, TRIM62, BPNT2, NPL, CANX, CDC42EP4, PLIN3, TRIM31, ZBTB34, SLC44A1, ARL6IP1, DONSON, ADRB1, PDK4, IFNGR2, HEATR5A, DDX4, FAM149B1, FOXA3, ZDHHC21, ANG, MYBPC3, FZD3,
WIPF2, ITSN1, PPFIBP1, TBC1D12, SDC4, ETFDH, PLSCR1, CTNND1, TNFRSF8, CLN8, ST8SIA4, STX6, ANO6, EIF4G3, STXBP1, ENTREP3, FLCN, CLPTM1, MAML3, DENND1B, SMC1A, TMEM179B, KCNA7, STK35, ERI1,
TFEC, TMEM170B, EXOC4, SLC25A27, EEPD1, RRM2B, NRP1, SERPINE1, GNA12, ZNF266, SERTAD2, ARHGAP19, PPM1F, ARRDC4, RHBDD3, ANXA5, PEDS1, AVL9, FRY, FAM156A, NCOR2, NEU4, OLIG1, VAMP3, MDM2,
CLDN14, OCRL, DNASE1L1, APH1B, MYO15A, IL1A, ZDHHC22, MPO, PHLDA1, LEPR, DSN1, HTATIP2, NEDD4L, CSTF3, CTBP2, ATP6AP1, FGFR1, SLC66A3, ITPRIPL2, MLEC, CYFIP1, PDLIM5, PSD3, CEP170, KIF1B,
DNMBP, NFASC, MMP19, DESI1, KLF10, CHSY1, IGF2BP2, TMEM79, GRB2, PHC1, BCAS1, TTPAL, SWSAP1, ATOSB, PAX6, SEMA3C, SHTN1, ZBTB40, NPPC, CLCN5, RFX2, DOCK5, FGD4, RXRA, MAPK6,
POLI, CMTM4, CREM, RGL1, BAALC, IFNAR1, CCDC88A, PLB1, SLC68A1, CTTNBP2NL, OAZ2, RNASET2, SH3BP2, CLEC12B, MARCKSL1, PYM1
